Regulator: Polr2j (polymerase (RNA) II (DNA directed) polypeptide J)
Species: Mus musculus
Database: RegNetwork

Targets (147):
- Itpa (inosine triphosphatase (nucleoside triphosphate pyrophosphatase))
- Gtf2e1 (general transcription factor II E, polypeptide 1 (alpha subunit))
- Entpd8 (ectonucleoside triphosphate diphosphohydrolase 8)
- Sf3a3 (splicing factor 3a, subunit 3)
- Srsf6 (serine and arginine-rich splicing factor 6)
- Taf9 (TATA-box binding protein associated factor 9)
- Gtf2h3 (general transcription factor IIH, polypeptide 3)
- Sf3b5 (splicing factor 3b, subunit 5)
- Cpsf7 (cleavage and polyadenylation specific factor 7)
- Ccnt1 (cyclin T1)
- Dhx9 (DExH-box helicase 9)
- Polr2e (polymerase (RNA) II (DNA directed) polypeptide E)
- Sf3a1 (splicing factor 3a, subunit 1)
- Adcy8 (adenylate cyclase 8)
- Srsf11 (serine and arginine-rich splicing factor 11)
- Tcea1 (transcription elongation factor A (SII) 1)
- Polr2b (polymerase (RNA) II (DNA directed) polypeptide B)
- Ercc5 (excision repair cross-complementing rodent repair deficiency, complementation group 5)
- Hnrnpa2b1 (heterogeneous nuclear ribonucleoprotein A2/B1)
- Nme5 (NME/NM23 family member 5)
- Taf4 (TATA-box binding protein associated factor 4)
- Npr1 (natriuretic peptide receptor 1)
- Gucy1a1 (guanylate cyclase 1, soluble, alpha 1)
- Nelfe (negative elongation factor complex member E, Rdbp)
- Sugp1 (SURP and G patch domain containing 1)
- Pnpt1 (polyribonucleotide nucleotidyltransferase 1)
- Prpf4 (pre-mRNA processing factor 4)
- Sf3b6 (splicing factor 3B, subunit 6)
- Snrnp200 (small nuclear ribonucleoprotein 200 (U5))
- Cstf2 (cleavage stimulation factor, 3' pre-RNA subunit 2)
- Nme2 (NME/NM23 nucleoside diphosphate kinase 2)
- Hnrnpu (heterogeneous nuclear ribonucleoprotein U)
- Gucy2d (guanylate cyclase 2d)
- Polr2i (polymerase (RNA) II (DNA directed) polypeptide I)
- Nme6 (NME/NM23 nucleoside diphosphate kinase 6)
- Adcy6 (adenylate cyclase 6)
- Sf3b4 (splicing factor 3b, subunit 4)
- Rbm5 (RNA binding motif protein 5)
- Npr2 (natriuretic peptide receptor 2)
- Snrpa1 (small nuclear ribonucleoprotein polypeptide A')
- Cstf3 (cleavage stimulation factor, 3' pre-RNA, subunit 3)
- Nudt2 (nudix hydrolase 2)
- Pklr (pyruvate kinase liver and red blood cell)
- Xab2 (XPA binding protein 2)
- Ccar1 (cell division cycle and apoptosis regulator 1)
- Gtf2f2 (general transcription factor IIF, polypeptide 2)
- Ctps1 (cytidine 5'-triphosphate synthase 1)
- Rngtt (RNA guanylyltransferase and 5'-phosphatase)
- Ell (elongation factor RNA polymerase II)
- Snrnp40 (small nuclear ribonucleoprotein 40 (U5))
- Eloa (elongin A)
- Ccnh (cyclin H)
- Nme4 (NME/NM23 nucleoside diphosphate kinase 4)
- Taf6 (TATA-box binding protein associated factor 6)
- Pcbp2 (poly(rC) binding protein 2)
- Nelfb (negative elongation factor complex member B)
- Entpd1 (ectonucleoside triphosphate diphosphohydrolase 1)
- Prpf8 (pre-mRNA processing factor 8)
- Mettl3 (methyltransferase 3, N6-adenosine-methyltransferase complex catalytic subunit)
- Ctdp1 (CTD phosphatase subunit 1)
- C80913
- Polr2f (polymerase (RNA) II (DNA directed) polypeptide F)
- Ercc8 (excision repaiross-complementing rodent repair deficiency, complementation group 8)
- Pbx4 (pre B cell leukemia homeobox 4)
- Smc1a (structural maintenance of chromosomes 1A)
- Mocs1 (molybdenum cofactor synthesis 1)
- Lsm4 (LSM4 homolog, U6 small nuclear RNA and mRNA degradation associated)
- Adcy4 (adenylate cyclase 4)
- Snrpg (small nuclear ribonucleoprotein polypeptide G)
- Hnrnpf (heterogeneous nuclear ribonucleoprotein F)
- Entpd2 (ectonucleoside triphosphate diphosphohydrolase 2)
- Nme1 (NME/NM23 nucleoside diphosphate kinase 1)
- Entpd3 (ectonucleoside triphosphate diphosphohydrolase 3)
- Adcy2 (adenylate cyclase 2)
- Srsf9 (serine and arginine-rich splicing factor 9)
- Ncbp2 (nuclear cap binding protein subunit 2)
- Sf3b1 (splicing factor 3b, subunit 1)
- Ctps2 (cytidine 5'-triphosphate synthase 2)
- Gucy2c (guanylate cyclase 2c)
- Ak3 (adenylate kinase 3)
- Gucy2e (guanylate cyclase 2e)
- Adcy3 (adenylate cyclase 3)
- Ercc6 (excision repair cross-complementing rodent repair deficiency, complementation group 6)
- U2af2 (U2 small nuclear ribonucleoprotein auxiliary factor (U2AF) 2)
- Polr1c (polymerase (RNA) I polypeptide C)
- Prpf6 (pre-mRNA splicing factor 6)
- Dgcr8 (DGCR8, microprocessor complex subunit)
- Snrpf (small nuclear ribonucleoprotein polypeptide F)
- Adcy5 (adenylate cyclase 5)
- Supt4a (SPT4A, DSIF elongation factor subunit)
- Sf3b3 (splicing factor 3b, subunit 3)
- U2af1 (U2 small nuclear ribonucleoprotein auxiliary factor (U2AF) 1)
- Gtf2h4 (general transcription factor II H, polypeptide 4)
- Sf3b2 (splicing factor 3b, subunit 2)
- Adcy1 (adenylate cyclase 1)
- Polr2c (polymerase (RNA) II (DNA directed) polypeptide C)
- Eloc (elongin C)
- Adcy9 (adenylate cyclase 9)
- Upf3b (UPF3 regulator of nonsense transcripts homolog B (yeast))
- Snrpd1 (small nuclear ribonucleoprotein D1)
- Ercc2 (excision repair cross-complementing rodent repair deficiency, complementation group 2)
- Polr2g (polymerase (RNA) II (DNA directed) polypeptide G)
- Adcy10 (adenylate cyclase 10)
- Nme7 (NME/NM23 family member 7)
- Rnmt (RNA (guanine-7-) methyltransferase)
- Gucy2f (guanylate cyclase 2f)
- Supt5 (suppressor of Ty 5, DSIF elongation factor subunit)
- Polr2l (polymerase (RNA) II (DNA directed) polypeptide L)
- Pcbp1 (poly(rC) binding protein 1)
- Hnrnpul1 (heterogeneous nuclear ribonucleoprotein U-like 1)
- Polr2d (polymerase (RNA) II (DNA directed) polypeptide D)
- Clp1 (CLP1, cleavage and polyadenylation factor I subunit)
- Taf1 (TATA-box binding protein associated factor 1)
- Gtf2f1 (general transcription factor IIF, polypeptide 1)
- Tbp (TATA box binding protein)
- Gch1 (GTP cyclohydrolase 1)
- Adcy7 (adenylate cyclase 7)
- Elob (elongin B)
- Gucy1b2 (guanylate cyclase 1, soluble, beta 2)
- Gtf2b (general transcription factor IIB)
- Cpsf2 (cleavage and polyadenylation specific factor 2)
- Ntpcr (nucleoside-triphosphatase, cancer-related)
- Cpsf3 (cleavage and polyadenylation specificity factor 3)
- Gtf2a1 (general transcription factor II A, 1)
- Ercc3 (excision repair cross-complementing rodent repair deficiency, complementation group 3)
- Mnat1 (menage a trois 1)
- Cpsf1 (cleavage and polyadenylation specific factor 1)
- Polr2h (polymerase (RNA) II (DNA directed) polypeptide H)
- Nme3 (NME/NM23 nucleoside diphosphate kinase 3)
- Emg1 (EMG1 N1-specific pseudouridine methyltransferase)
- Snrpd3 (small nuclear ribonucleoprotein D3)
- Polr3h (polymerase (RNA) III (DNA directed) polypeptide H)
- Dhx38 (DEAH-box helicase 38)
- Cdk7 (cyclin dependent kinase 7)
- Srsf1 (serine and arginine-rich splicing factor 1)
- Polr2k (polymerase (RNA) II (DNA directed) polypeptide K)
- Snrnp70 (small nuclear ribonucleoprotein 70 (U1))
- Ncbp1 (nuclear cap binding protein subunit 1)
- Lsm2 (LSM2 homolog, U6 small nuclear RNA and mRNA degradation associated)
- Gucy1b1 (guanylate cyclase 1, soluble, beta 1)
- Gucy1a2 (guanylate cyclase 1, soluble, alpha 2)
- Cdc40 (cell division cycle 40)
- Pfdn6 (prefoldin subunit 6)
- Eftud2 (elongation factor Tu GTP binding domain containing 2)
- Hnrnpa0 (heterogeneous nuclear ribonucleoprotein A0)
- Drosha (drosha, ribonuclease type III)
- Pkm (pyruvate kinase, muscle)
